Compounds and their targets, Probes & Drugs
Organism: Homo sapiens

zavolosotine: SSTR5 (agonist; biochemical pActivity 9.0)
S5A1: SSTR5 (antagonist; biochemical pActivity 9.27)
PTR-3046: SSTR5 (biochemical pActivity 7.17; cellular pActivity 7.17)
PD185646: SSTR5 (biochemical pActivity 7.88); SSTR2 (biochemical pActivity 8.77)
PD185626: SSTR5 (biochemical pActivity 8.43; cellular pActivity 8.29); SSTR3 (biochemical pActivity 7.42; cellular pActivity 7.41); SSTR2 (biochemical pActivity 8.69; cellular pActivity 8.72)
PD088909: SSTR5 (cellular pActivity 6.14)
PD088911: SSTR5 (cellular pActivity 6.2)
PD088883: SSTR5 (cellular pActivity 6.27)
PD088885: SSTR5 (cellular pActivity 6.28)
PD088891: SSTR5 (cellular pActivity 6.31)
PD088893: SSTR5 (cellular pActivity 6.33)
PD088903: SSTR5 (cellular pActivity 6.43)
PD088927: SSTR5 (cellular pActivity 6.44)
PD088915: SSTR5 (cellular pActivity 6.45)
PD088917: SSTR5 (cellular pActivity 6.45)
PD088943: SSTR5 (cellular pActivity 6.48)
PD088925: SSTR5 (cellular pActivity 6.51)
PD088895: SSTR5 (cellular pActivity 6.53)
PD088867: SSTR5 (cellular pActivity 6.6)
PD088919: SSTR5 (cellular pActivity 6.6)
PD088865: SSTR5 (cellular pActivity 6.62)
PD088913: SSTR5 (cellular pActivity 6.65)
PD088923: SSTR5 (cellular pActivity 6.71)
PD088921: SSTR5 (cellular pActivity 6.71); KCNH2 (cellular pActivity 6.75)
PD088875: SSTR5 (cellular pActivity 6.75)
PD088863: SSTR5 (cellular pActivity 6.76)
PD088877: SSTR5 (cellular pActivity 6.81)
PD088897: SSTR5 (cellular pActivity 7.08)
PD088887: SSTR5 (cellular pActivity 7.18)
PD088859: SSTR5 (cellular pActivity 7.32)
PD088889: SSTR5 (cellular pActivity 7.43)
PD088857: SSTR5 (cellular pActivity 7.44)
PD088879: SSTR5 (cellular pActivity 7.48)
PD088869: SSTR5 (cellular pActivity 7.51)
PD192289: SSTR5 (cellular pActivity 7.57)
PD088899: SSTR5 (cellular pActivity 7.64)
SSTR5 antagonist 1: SSTR5 (cellular pActivity 8.02)
PD191689: SSTR5 (cellular pActivity 8.65)
PD192285: SSTR5 (cellular pActivity 9.12)
L-817,818: SSTR5 (cellular pActivity 9.4)
